GRIP1 (Homo sapiens): relations recorded in curated interaction databases

GRIP1 interacts with AGAP2 (BioGRID) [PMID 21847098]; AR (BioGRID/HPRD) [PMID 10607837]; ARL1 (BioGRID) [PMID 14718928]; B9D2 (IntAct/BioGRID) [PMID 26638075]; BAG4 (BioGRID) [PMID 34133714]; C11orf52 (BioGRID) [PMID 34079125]; CARM1 (BioGRID) [PMID 11983685, 11997499, 17882261]; CEP135 (IntAct/BioGRID) [PMID 26638075]; CREBBP (BioGRID) [PMID 17257825]; CSPG4 (BioGRID/HPRD) [PMID 12458226]; CUL3 (BioGRID) [PMID 35563538]; DCAF11 (BioGRID) [PMID 37689310]; DEPDC1B (BioGRID) [PMID 25458010]; DYNC1LI1 (BioGRID) [PMID 28718761]; DZIP3 (BioGRID) [PMID 26505218]; EEPD1 (IntAct/BioGRID) [PMID 32296183]; EFNA5 (BioGRID) [PMID 17631495]; EFNB1 (HPRD) [PMID 10197531]; EFNB2 (HPRD) [PMID 9883737]; EHMT2 (BioGRID) [PMID 16461774]; EP300 (BioGRID) [PMID 11997499, 15731352]; ESR1 (IntAct/BioGRID/HPRD) [PMID 9773983, 11477071, 17545996, 17932106]; FGF12 (IntAct/BioGRID) [PMID 32296183]; FGFR4 (IntAct/BioGRID) [PMID 35384245]; FLII (BioGRID/HPRD) [PMID 14966289, 16990252].
GRIP1 interacts with FNTB (IntAct/BioGRID) [PMID 26186194, 28514442, 33961781]; FXR1 (IntAct/BioGRID) [PMID 21653829]; FXR2 (IntAct/BioGRID) [PMID 21653829]; GPR37 (BioGRID) [PMID 24749734]; GRIA1 (BioGRID) [PMID 11891216]; GRIA2 (BioGRID/HPRD) [PMID 11891216, 12458226, 16055064, 18311135, 21847098]; GRIA3 (BioGRID) [PMID 11891216]; GRIA4 (BioGRID) [PMID 11891216]; GRIK1 (BioGRID) [PMID 12597860]; GRIK2 (BioGRID) [PMID 12597860]; GRIPAP1 (BioGRID) [PMID 10896157]; GRM2 (BioGRID) [PMID 11891216]; GRM3 (BioGRID) [PMID 11891216]; GRM7 (BIND/BioGRID) [PMID 11891216]; H3C1 (BioGRID) [PMID 15471871]; H3C10 (BioGRID) [PMID 15471871]; H3C11 (BioGRID) [PMID 15471871]; H3C12 (BioGRID) [PMID 15471871]; H3C2 (BioGRID) [PMID 15471871]; H3C3 (BioGRID) [PMID 15471871]; H3C4 (BioGRID) [PMID 15471871]; H3C6 (BioGRID) [PMID 15471871]; H3C7 (BioGRID) [PMID 15471871]; H3C8 (BioGRID) [PMID 15471871]; HDAC1 (BioGRID) [PMID 16649994].
GRIP1 interacts with HSPA1A (BioGRID) [PMID 33961781]; HSPA1B (BioGRID) [PMID 33961781]; HSPA7 (BioGRID) [PMID 33961781]; HUS1 (IntAct/BioGRID) [PMID 32296183]; IRF3 (IntAct/HPRD) [PMID 16362036]; JUN (HPRD) [PMID 11477071]; KANK2 (IntAct) [PMID 17476305]; LATS2 (BioGRID) [PMID 24255178]; MAPT (IntAct) [PMID 35063084]; MFAP3 (IntAct/BioGRID) [PMID 32296183]; NCOA1 (IntAct) [PMID 17476305]; NCOA3 (IntAct) [PMID 17476305]; NCOA6 (BioGRID) [PMID 21292004]; NEK6 (IntAct/BioGRID) [PMID 32296183]; NR3C1 (IntAct/BioGRID/HPRD) [PMID 16362036, 16423881]; NUMBL (BioGRID) [PMID 10896157]; PHF1 (BioGRID) [PMID 29846670]; PICK1 (HPRD) [PMID 16055064]; PPARG (BioGRID) [PMID 11027271, 17704298]; PRKD2 (IntAct/BioGRID) [PMID 15231748]; PRLHR (IntAct/BioGRID) [PMID 11641419]; PRMT1 (BioGRID) [PMID 17426288]; PSMB9 (IntAct) [PMID 16957778]; RXRA (BioGRID) [PMID 11027271]; SAMD4B (BioGRID) [PMID 29395067].
GRIP1 interacts with SFN (IntAct/BioGRID) [PMID 36931259]; SMAD2 (BIND) [PMID 15761153]; SMAD3 (BioGRID) [PMID 16423881]; SMURF1 (BIND) [PMID 15761153]; SNCA (BioGRID) [PMID 36634849]; SNTB2 (BioGRID) [PMID 33961781]; TES (BIND) [PMID 12571287]; THRA (BioGRID) [PMID 9849963, 10379889]; TNIP2 (BioGRID) [PMID 27609421]; TRIM67 (BioGRID) [PMID 33378226]; TRIM9 (BioGRID) [PMID 33378226]; TUBA1A (IntAct/BioGRID) [PMID 29568061]; UBA7 (BioGRID) [PMID 33961781]; UBE2I (BioGRID) [PMID 17336575]; VDR (BioGRID) [PMID 14726489]; WDR6 (IntAct/BioGRID) [PMID 32296183]; XDH (IntAct/BioGRID) [PMID 32296183]; YWHAB (IntAct/BioGRID) [PMID 24255178, 28514442, 33961781, 35271311, 36931259]; YWHAE (IntAct/BioGRID) [PMID 35271311, 36931259]; YWHAG (IntAct/BioGRID) [PMID 28514442, 33961781, 36931259]; YWHAH (IntAct/BioGRID) [PMID 28514442, 33961781, 36931259]; YWHAQ (IntAct/BioGRID) [PMID 28514442, 33961781, 36931259]; YWHAZ (IntAct/BioGRID) [PMID 36931259]; ZYX (IntAct) [PMID 11423549].
GRIP1 is in a complex with ESR1 (CORUM) [PMID 10611355, 11477071]; GRIA2 (CORUM) [PMID 16055064]; GRIPAP1 (CORUM) [PMID 10896157]; JUN (CORUM) [PMID 11477071]; PICK1 (CORUM) [PMID 16055064].